# autosomal recessive congenital ichthyosis 13

Organism: Homo sapiens
Source: Rat Genome Database disease ontology annotations
Evidence codes: IAGP association of genotype and phenotype; ISS sequence or structural similarity

An autosomal recessive congenital ichthyosis that is characterized by abnormal skin scaling over the whole body and that has material basis in  homozygous mutation in the SDR9C7 gene on chromosome 12q13.3.

Genes annotated directly (1):
- SDR9C7 (short chain dehydrogenase/reductase family 9C member 7): IAGP from ClinVar; IAGP from OMIM; IAGP from ClinVar PMID:25741868; 3 more

Identifier: DOID:0080257
Synonyms: ARCI13; SDR9C7-RELATED CONDITION
Parent terms: is a autosomal recessive congenital ichthyosis
